Organism: Xenopus laevis
Source: Alliance of Genome Resources disease annotations
Evidence codes: IEA electronic annotation

Associated genes (1):
- vps13d.L (vacuolar protein sorting 13 homolog D L homeolog): implicated via orthology, IEA based on VPS13D (Hsa)

Disease: autosomal recessive spinocerebellar ataxia 4
An autosomal recessive cerebellar ataxia characterized by ataxic gait with spasticity, hyperreflexia of the lower limbs, and mitochondrial defects that has material basis in homozygous or compound heterozygous mutation in the VPS13D gene on chromosome 1p36.22-p36.21.
Identifier: DOID:0111611
Synonyms: autosomal recessive cerebellar ataxia-saccadic intrusion syndrome; SCA24; SCAR4; SCASI; spinocerebellar ataxia 24; spinocerebellar ataxia with saccadic intrusions
Parent terms: is a autosomal recessive cerebellar ataxia
